PDR1 (drug-responsive transcription factor PDR1)
Saccharomyces cerevisiae, TFLink, small-scale evidence

Targets (79):
- ADH5 (alcohol dehydrogenase ADH5): array technology/partial DNA sequence identification by hybridization,primer specific pcr [Yeastract]; PMID 17993571, 18627600, 11557050, 24170807
- ALD3 (aldehyde dehydrogenase (NAD(+)) ALD3): array technology/partial DNA sequence identification by hybridization,electrophoretic mobility-based method [Yeastract]; PMID 17881724, 18627600, 11683503, 17993571, 24170807
- ALD5 (aldehyde dehydrogenase (NAD(P)(+)) ALD5): array technology/partial DNA sequence identification by hybridization,chromatin immunoprecipitation array,electrophoretic mobility-based method [Yeastract]; PMID 12399584, 17881724, 18627600, 11683503, 24170807
- ARA1 (D-arabinose 1-dehydrogenase (NAD(P)(+)) ARA1): array technology/partial DNA sequence identification by hybridization,electrophoretic mobility-based method [Yeastract]; PMID 24170807, 11683503, 18627600, 17881724
- ARG4 (argininosuccinate lyase ARG4): array technology/partial DNA sequence identification by hybridization,electrophoretic mobility-based method [Yeastract]; PMID 11683503, 17993571, 18627600, 24170807
- ARG7 (glutamate N-acetyltransferase): array technology/partial DNA sequence identification by hybridization,primer specific pcr [Yeastract]; PMID 17993571, 18627600, 11557050, 24170807
- ARP2 (actin-related protein 2): array technology/partial DNA sequence identification by hybridization,electrophoretic mobility-based method [Yeastract]; PMID 11683503, 18627600, 24170807
- ASN1 (asparagine synthase (glutamine-hydrolyzing) 1): array technology/partial DNA sequence identification by hybridization,primer specific pcr [Yeastract]; PMID 18627600, 11557050, 24170807
- ATG31 (Atg31p): array technology,array technology/partial DNA sequence identification by hybridization,northern blot [Yeastract]; PMID 12411429, 10734226, 17881724, 18627600, 15713640, 15145054 and 7 more
- BDH2 (putative dehydrogenase BDH2): array technology/partial DNA sequence identification by hybridization,northern blot [Yeastract]; PMID 17881724, 18627600, 16896209, 11470516, 17158869, 17993571 and 1 more
- CCT8 (chaperonin-containing T-complex subunit CCT8): array technology/partial DNA sequence identification by hybridization,electrophoretic mobility-based method [Yeastract]; PMID 11683503, 18627600, 24170807
- COF1 (cofilin): array technology/partial DNA sequence identification by hybridization,electrophoretic mobility-based method [Yeastract]; PMID 11683503, 18627600, 24170807
- CPA1 (carbamoyl-phosphate synthase (glutamine-hydrolyzing) CPA1): array technology/partial DNA sequence identification by hybridization,primer specific pcr [Yeastract]; PMID 24170807, 18627600, 11557050, 15145054
- CTT1 (catalase T): array technology/partial DNA sequence identification by hybridization,quantitative reverse transcription pcr [Yeastract]; PMID 10734226, 17881724, 26719765, 18627600, 24170807
- DDI1 (Ddi1p): array technology/partial DNA sequence identification by hybridization,electrophoretic mobility shift assay [Yeastract]; PMID 24170807, 18627600, 15452273
- DLD3 (D-lactate dehydrogenase): array technology/partial DNA sequence identification by hybridization,electrophoretic mobility-based method [Yeastract]; PMID 11683503, 18627600, 24170807
- ENO1 (phosphopyruvate hydratase ENO1): array technology/partial DNA sequence identification by hybridization,primer specific pcr [Yeastract]; PMID 18627600, 11557050, 24170807
- FLR1 (Flr1p): array technology/partial DNA sequence identification by hybridization,reverse transcription pcr,tag visualisation by enzyme assay [Yeastract]; PMID 22137896, 18627600, 18086556, 24170807, 10572257
- GLY1 (threonine aldolase GLY1): array technology/partial DNA sequence identification by hybridization,electrophoretic mobility-based method [Yeastract]; PMID 11683503, 18627600, 24170807
- GOR1 (glyoxylate reductase): array technology/partial DNA sequence identification by hybridization,electrophoretic mobility-based method [Yeastract]; PMID 24170807, 11683503, 18627600, 17881724
- GRE2 (methylglyoxal reductase (NADPH-dependent) GRE2): array technology/partial DNA sequence identification by hybridization,electrophoretic mobility-based method,quantitative reverse transcription pcr [Yeastract]; PMID 10734226, 17881724, 26719765, 18627600, 16896209, 15145054 and 6 more
- HIS3 (imidazoleglycerol-phosphate dehydratase HIS3): array technology/partial DNA sequence identification by hybridization,electrophoretic mobility-based method [Yeastract]; PMID 11683503, 18627600, 24170807
- HIS4 (trifunctional histidinol dehydrogenase/phosphoribosyl-AMP cyclohydrolase/phosphoribosyl-ATP diphosphatase): array technology/partial DNA sequence identification by hybridization,primer specific pcr [Yeastract]; PMID 20385592, 18627600, 17993571, 24170807, 11557050
- HSP10 (Hsp10p): array technology/partial DNA sequence identification by hybridization,electrophoretic mobility-based method [Yeastract]; PMID 11683503, 18627600, 24170807
- HSP12 (lipid-binding protein HSP12): array technology/partial DNA sequence identification by hybridization,electrophoretic mobility-based method [Yeastract]; PMID 18627600, 16896209, 15145054, 11683503, 17993571, 24170807
- HXK1 (hexokinase 1): array technology/partial DNA sequence identification by hybridization,electrophoretic mobility-based method [Yeastract]; PMID 10734226, 18627600, 11683503, 17993571, 24170807
- HXK2 (hexokinase 2): array technology/partial DNA sequence identification by hybridization,electrophoretic mobility-based method [Yeastract]; PMID 11683503, 18627600, 24170807
- HXT14 (Hxt14p): inferred by curator [Yeastract]; PMID 9271421, 24170807
- HXT9 (hexose transporter HXT9): inferred by curator [Yeastract]; PMID 9271421, 24170807
- ICT1 (lysophosphatidic acid acyltransferase ICT1): array technology,array technology/partial DNA sequence identification by hybridization,northern blot,quantitative reverse transcription pcr [Yeastract]; PMID 12411429, 10734226, 17881724, 26719765, 20385592, 18627600 and 7 more
- IPT1 (inositolphosphotransferase): array technology/partial DNA sequence identification by hybridization,footprinting [Yeastract]; PMID 24170807, 18627600, 16896209, 11323424
- LAC1 (sphingosine N-acyltransferase LAC1): array technology/partial DNA sequence identification by hybridization,northern blot,western blot [Yeastract]; PMID 24170807, 15302821, 15145054
- LAF1 (Laf1p): array technology/partial DNA sequence identification by hybridization,primer specific pcr [Yeastract]; PMID 12411429, 17881724, 18627600, 16896209, 15145054, 17993571 and 2 more
- LAG1 (sphingosine N-acyltransferase LAG1): array technology/partial DNA sequence identification by hybridization,western blot [Yeastract]; PMID 18627600, 15302821, 24170807
- LSP1 (lipid-binding protein LSP1): array technology/partial DNA sequence identification by hybridization,electrophoretic mobility-based method [Yeastract]; PMID 11683503, 18627600, 24170807
- LYS20 (homocitrate synthase LYS20): array technology/partial DNA sequence identification by hybridization,electrophoretic mobility-based method [Yeastract]; PMID 11683503, 18627600, 24170807
- MAG1 (DNA-3-methyladenine glycosylase II): array technology/partial DNA sequence identification by hybridization,electrophoretic mobility shift assay [Yeastract]; PMID 24170807, 18627600, 15452273
- MET16 (phosphoadenylyl-sulfate reductase (thioredoxin)): array technology/partial DNA sequence identification by hybridization,electrophoretic mobility-based method [Yeastract]; PMID 11683503, 18627600, 24170807
- MIG2 (Mig2p): array technology/partial DNA sequence identification by hybridization,primer specific pcr [Yeastract]; PMID 18627600, 11557050, 24170807
- MPC2 (mitochondrial pyruvate carrier): array technology/partial DNA sequence identification by hybridization,primer specific pcr [Yeastract]; PMID 17993571, 18627600, 11557050, 24170807
- MSP1 (protein-degrading AAA family ATPase MSP1): array technology/partial DNA sequence identification by hybridization,electrophoretic mobility-based method [Yeastract]; PMID 11683503, 18627600, 24170807
- MXR1 (peptide-methionine-S-sulfoxide reductase): array technology/partial DNA sequence identification by hybridization,electrophoretic mobility-based method [Yeastract]; PMID 11683503, 18627600, 24170807
- PCL5 (Pcl5p): array technology/partial DNA sequence identification by hybridization,primer specific pcr [Yeastract]; PMID 18627600, 11557050, 24170807
- PDC1 (indolepyruvate decarboxylase 1): array technology/partial DNA sequence identification by hybridization,primer specific pcr [Yeastract]; PMID 18627600, 11557050, 24170807
- PDR1 (drug-responsive transcription factor PDR1): array technology/partial DNA sequence identification by hybridization,tag visualisation by enzyme assay [Yeastract]; PMID 18307995, 20385592, 18627600, 24170807, 25724885
- PDR15 (ATP-binding cassette multidrug transporter PDR15): array technology/partial DNA sequence identification by hybridization,northern blot,quantitative reverse transcription pcr [Yeastract]; PMID 10734226, 17881724, 26719765, 18627600, 16896209, 19915041 and 3 more
- PDR16 (phosphatidylinositol transporter): array technology/partial DNA sequence identification by hybridization,electrophoretic mobility-based method,northern blot,primer specific pcr [Yeastract]; PMID 10734226, 17881724, 20385592, 18627600, 16896209, 15145054 and 7 more
- PDR3 (drug-responsive transcription factor PDR3): array technology/partial DNA sequence identification by hybridization,tag visualisation by enzyme assay [Yeastract]; PMID 18307995, 7623800, 17881724, 10980204, 18627600, 11602584 and 2 more
- PDR5 (ATP-binding cassette multidrug transporter PDR5): array technology/partial DNA sequence identification by hybridization,northern blot,primer specific pcr,quantitative reverse transcription pcr,reverse transcription pcr,tag visualisation by enzyme assay,western blot [Yeastract]; PMID 25487302, 24378717, 15009193, 20385592, 8175692, 11323424 and 23 more
- PGM2 (phosphoglucomutase PGM2): array technology/partial DNA sequence identification by hybridization,electrophoretic mobility-based method [Yeastract]; PMID 17881724, 18627600, 16896209, 11683503, 17993571, 24170807
- PNC1 (nicotinamidase): array technology/partial DNA sequence identification by hybridization,electrophoretic mobility-based method [Yeastract]; PMID 18627600, 16896209, 11683503, 17993571, 24170807
- RIB5 (riboflavin synthase): array technology/partial DNA sequence identification by hybridization,primer specific pcr [Yeastract]; PMID 18627600, 15145054, 17993571, 24170807, 11557050
- RPN4 (stress-regulated transcription factor RPN4): array technology/partial DNA sequence identification by hybridization,chromatin immunoprecipitation array,primer specific pcr,reverse transcription pcr [Yeastract]; PMID 11918814, 17881724, 18627600, 16896209, 15145054, 24170807 and 1 more
- RSB1 (phospholipid-translocating ATPase RSB1): array technology,array technology/partial DNA sequence identification by hybridization,western blot [Yeastract]; PMID 12411429, 10734226, 17881724, 16407254, 18627600, 16896209 and 8 more
- RTA1 (Rta1p): array technology/partial DNA sequence identification by hybridization,tag visualisation by enzyme assay [Yeastract]; PMID 18627600, 15145054, 19915041, 24170807, 22129104
- SAM1 (methionine adenosyltransferase SAM1): array technology/partial DNA sequence identification by hybridization,electrophoretic mobility-based method [Yeastract]; PMID 11683503, 17993571, 18627600, 24170807
- SDT1 (nucleotidase): array technology/partial DNA sequence identification by hybridization,primer specific pcr [Yeastract]; PMID 18627600, 11557050, 24170807
- SNQ2 (ATP-binding cassette transporter SNQ2): array technology/partial DNA sequence identification by hybridization,northern blot,primer specific pcr,quantitative reverse transcription pcr,tag visualisation by enzyme assay [Yeastract]; PMID 15009193, 20385592, 17158869, 25724885, 17881724, 15145054 and 13 more
- SPO24 (Spo24p): primer specific pcr,reverse transcription pcr,tag visualisation by enzyme assay [Yeastract]; PMID 11557050, 24170807
- SSA4 (Hsp70 family chaperone SSA4): array technology/partial DNA sequence identification by hybridization,electrophoretic mobility-based method [Yeastract]; PMID 11683503, 18627600, 24170807
- TDH1 (glyceraldehyde-3-phosphate dehydrogenase (phosphorylating) TDH1): array technology/partial DNA sequence identification by hybridization,electrophoretic mobility-based method [Yeastract]; PMID 11683503, 18627600, 24170807
- TDH2 (glyceraldehyde-3-phosphate dehydrogenase (phosphorylating) TDH2): array technology/partial DNA sequence identification by hybridization,electrophoretic mobility-based method [Yeastract]; PMID 11683503, 18627600, 24170807
- TFS1 (Tfs1p): array technology/partial DNA sequence identification by hybridization,electrophoretic mobility-based method [Yeastract]; PMID 17881724, 18627600, 11683503, 17993571, 24170807
- THR4 (threonine synthase THR4): array technology/partial DNA sequence identification by hybridization,electrophoretic mobility-based method [Yeastract]; PMID 11683503, 18627600, 24170807
- TIM9 (protein transporter TIM9): array technology/partial DNA sequence identification by hybridization,electrophoretic mobility-based method [Yeastract]; PMID 11683503, 18627600, 24170807
- TPO1 (polyamine transporter TPO1): array technology/partial DNA sequence identification by hybridization,northern blot [Yeastract]; PMID 12411429, 17156010, 18627600, 15713640, 15145054, 11470516 and 2 more
- TRR1 (thioredoxin-disulfide reductase TRR1): array technology/partial DNA sequence identification by hybridization,electrophoretic mobility-based method [Yeastract]; PMID 11683503, 18627600, 24170807
- UFO1 (SCF ubiquitin ligase complex subunit UFO1): array technology/partial DNA sequence identification by hybridization,reverse transcription pcr,tag visualisation by luciferase assay [Yeastract]; PMID 18627600, 21365285, 24170807, 22383896
- UGP1 (UTP glucose-1-phosphate uridylyltransferase): array technology/partial DNA sequence identification by hybridization,electrophoretic mobility-based method [Yeastract]; PMID 24170807, 11683503, 18627600, 17881724
- VMR1 (putative ATP-binding cassette multidrug transporter VMR1): array technology/partial DNA sequence identification by hybridization,tag visualisation by enzyme assay [Yeastract]; PMID 20846144, 18627600, 24170807
- YBL036C (pyridoxal phosphate homeostasis protein): array technology/partial DNA sequence identification by hybridization,electrophoretic mobility-based method [Yeastract]; PMID 11683503, 18627600, 24170807
- YCF1 (ATP-binding cassette glutathione S-conjugate transporter YCF1): array technology/partial DNA sequence identification by hybridization,tag visualisation by enzyme assay [Yeastract]; PMID 20846144, 18627600, 24170807
- YDL124W (aldo-keto reductase superfamily protein): array technology/partial DNA sequence identification by hybridization,electrophoretic mobility-based method [Yeastract]; PMID 24170807, 11683503, 18627600, 17881724
- YFR006W (putative Xaa-Pro dipeptidase): array technology/partial DNA sequence identification by hybridization,electrophoretic mobility-based method [Yeastract]; PMID 11683503, 18627600, 24170807
- YJR096W (aldo-keto reductase superfamily protein): array technology/partial DNA sequence identification by hybridization,electrophoretic mobility-based method [Yeastract]; PMID 11683503, 18627600, 24170807
- YNK1 (nucleoside diphosphate kinase): array technology/partial DNA sequence identification by hybridization,electrophoretic mobility-based method [Yeastract]; PMID 11683503, 18627600, 24170807
- YOR1 (ATP-binding cassette transporter YOR1): array technology/partial DNA sequence identification by hybridization,northern blot,primer specific pcr,quantitative reverse transcription pcr,ribonuclease assay,tag visualisation by enzyme assay [Yeastract]; PMID 8524254, 18307995, 12411429, 10734226, 17881724, 26719765 and 9 more
- YPL088W (aldo-keto reductase superfamily protein): array technology/partial DNA sequence identification by hybridization,chromatin immunoprecipitation array,electrophoretic mobility-based method [Yeastract]; PMID 12411429, 10734226, 18627600, 16896209, 15145054, 16709784 and 5 more
- YRR1 (Yrr1p): tag visualisation by enzyme assay [Yeastract]; PMID 24170807, 11134057
